Organism: Gallus gallus
Source: Gene Ontology annotations
Aspect: biological process
Evidence codes: IBA biological aspect of ancestor; IEA electronic annotation; ISS sequence or structural similarity

Genes annotated directly (4):
- KICS2 (KICSTOR subunit 2): involved in, IBA; IEA
- KPTN (kaptin, actin binding protein): involved in, ISS; IEA
- LMBRD1 (LMBR1 domain containing 1): involved in, IBA; IEA; ISS
- MFSD1 (major facilitator superfamily domain containing 1): involved in, IEA; ISS

Genes annotated directly: involved in, IEA (4):
- ATP13A2 (ATPase 13A2)
- CD81 (CD81 molecule)
- RAB7A (RAB7A, member RAS oncogene family)
- SZT2 (seizure threshold 2 homolog (mouse))

Further genes annotated to more specific terms (20):
NEDD4, IGF2R, CLU, SORL1, HSPA8, VPS4A, SCARB2, GNPTAB, GCC2, SNX16, AP4M1, LAMP2, AP3D1, LAPTM5, VPS53, M6PR, HGS, ZFYVE16, VPS54, GGA3

GO term: protein localization to lysosome
A process in which a protein is transported to, or maintained in, a location within a lysosome.
Identifier: GO:0061462
Parent terms: is a protein localization to vacuole
Child terms with annotated genes: protein targeting to lysosome (20); neurotransmitter receptor transport, postsynaptic endosome to lysosome (1)
